# PD216841

Organism: Homo sapiens
Source: Probes & Drugs

Targets (12):
- CAWG_05553: cellular pActivity 5.21
- CNA1 (cornea plana 1 (autosomal dominant)): cellular pActivity 5.41
- COMT (catechol-O-methyltransferase): biochemical pActivity 4.23
- FBXO3 (F-box protein 3): biochemical pActivity 5.75
- HSP90AA1 (heat shock protein 90 alpha family class A member 1): biochemical pActivity 6.26
- IDO1 (indoleamine 2,3-dioxygenase 1): biochemical pActivity 5.36
- KDM4E (lysine demethylase 4E): biochemical pActivity 5.5
- KMT2A (lysine methyltransferase 2A): biochemical pActivity 4.8
- L3MBTL1 (L3MBTL histone methyl-lysine binding protein 1): biochemical pActivity 5.4
- MEN1 (menin 1): biochemical pActivity 4.8
- NPSR1 (neuropeptide S receptor 1): biochemical pActivity 5.0
- RORC (RAR related orphan receptor C): biochemical pActivity 6.12
